Organism: Homo sapiens
Source: ChEA3 tissue library, fibroblast
Content: genes co-expressed with the factor in samples of this tissue

Co-expressed genes (300):
ZNF578, PGBD4, ELAVL3, FGF18, RP11-43P5.1, DCUN1D3, ZNF652, C16orf54, EFR3B, GPR85, MARVELD3, RP11-113I24.1, PCDH17, RP11-473P24.2, MTHFD2P1, FGF8, FMR1, LRRC37A, GRM3, PAK3, BCDIN3D, TIMM50, PTGIR, RP5-994D16.11, CNR2,
KIAA1210, SULT1A1, MYOG, HMGN1P14, TNFRSF13C, HAUS5, TIAL1, RP11-93O17.2, HIF3A, CNKSR2, ERCC4, STRIP2, SCUBE1, ZNF268, MPZL3, GPR35, CELF4, SRCIN1, PPM1N, TRIM72, STARD9, TOX4, ZNF506, ZNF333, CTD-2369P2.10,
DPP6, ZSWIM1, CCR4, GPLD1, PPIL6, TRIM41, ZDHHC15, ADNP, CYCSP35, DNASE1, MON1B, WNT3, MIA2, ZNF100, TTC7B, GPATCH2, PCDHB1, RPGRIP1, FBXL17, AC073055.2, ZNF70, SYT14, SENP2, RUNX3, PCDH9,
LTB4R, PDE11A, RP11-503N18.5, CADM2, MS4A2, RHD, LLNLF-187D8.1, ZNF397, MYO9A, OTUD7B, CFAP157, U2AF1L4, TRPM4, UBTFL9, KCNMB1, FBXO48, ARID3A, RP11-334E6.2, HLA-DQA1, RNASEH2B, DAW1, ZNF527, METTL16, LANCL3, PAX5,
CHST5, USF1, RP11-10O17.1, KCNJ3, STK31, GRIN2A, RSRC1, ANKS1B, RAD51C, NEUROD1, ACSF3, PDGFA, AMER3, PER2, ERBB3, CACNG2, ANKRD13D, SERAC1, SLITRK4, ADH6, EMX2, TIPE1, RPS3AP46, USP49, KAT8,
AC083899.1, ZNF26, H2BC26, SUZ12P1, ASRGL1, CCNC, XKR4, SLC25A48, TTC39C, GRIN2B, LGI1, CDKAL1, UNC80, CD226, DENND4A, ITGAX, BTBD7P1, C10orf67, SDC3, KLHL30, ATP1B2, RREB1, SLC26A4, RP11-354K4.1, AHDC1,
TNFRSF25, HNRNPA1P40, CD3G, KLHL33, HNRNPA1P54, ZNF891, ABC7-42418200C9.1, LMO3, CTSLP2, EMP2, SLC29A4, NOCT, MIR1915HG, CACNA1E, ICA1L, ELAPOR1, POU2F3, ZNF66, NPFFR1, SFI1, HOMER2, RAD52, RAB12, FAR2P1, RP11-451G4.2,
ZNF320, NHLRC2, FAM110B, SRGAP2B, CADPS, CD47, SAMD12, MDGA2, SLC16A10, FAM184B, SPATA4, ZBTB25, GPALPP1, ZNF546, DR1, ATP6V0A2, SHOX, CCDC180, ZNF483, FAM234B, FAM124A, NLGN3, DNMT3A, ACVR2B, NOS1AP,
ARHGEF26, ALG14, CASZ1, FFAR2, PIAS2, OPRK1, VAMP2, ABCD4, GDPGP1, SPATA17, GCM1, RBM22P2, PCNX2, LIPH, DAAM1, NMD3, MOGAT3, KBTBD7, RND2, CRPPA, CACNA1A, CDKL1, CHST6, SRSF4, NIFKP4,
LRRC4C, MGAT4C, TNIP3, OCLN, REXO1L1P, ZC3H11D, ZBTB20, KLF2P4, ZYG11A, RSKR, RGS9, MS4A10, MEIOC, CAMK2B, SLITRK5, CARD8, RBFOX3, PRKN, TTLL5, ZNF280B, ONECUT2, BTBD9, FGF12, C6orf132, GPR157,
KCNJ15, HINT3, CELF5, TNRC6B, KLLN, PIGX, GADL1, RPS6KA5, HOOK2, EFCAB11, IL5RA, CSMD1, TCEANC, RPS6KA6, HSP90AB7P, PGM5P2, B3GNT7, RAD54L2, NFATC3, SPINT2, KANK1, EYA1, KYNU, PPARA, CYP3A5,
MARVELD2, RP1-34L19.1, AC000367.1, MYH7B, ANKRD36BP2, B4GALNT2, TRIM38, SHISA9, ANKS4B, DPF3, STAG2, STXBP4, ZNF200, LYPD4, FAM76A, MAFF, CDC27P1, IREB2, ROR1, AL513523.1, AL513523.2, ASGR1, ZNF570, KIF3B, BPNT1

Transcription factor: ZNF778 (zinc finger protein 778)
